# regulation of dendritic cell differentiation

Organism: Homo sapiens
Source: miEAA, miRPathDB GO Biological process mature

microRNAs (2):
hsa-miR-148a-3p, hsa-miR-22-3p
